# Infectious disease

Organism: Homo sapiens
Source: miEAA, miRPathDB Reactome mature

microRNAs (48):
hsa-miR-15a-5p, hsa-miR-224-5p, hsa-miR-193b-3p, hsa-miR-99a-5p, hsa-miR-1250-5p, hsa-miR-186-5p, hsa-miR-324-5p, hsa-miR-139-5p, hsa-miR-18a-3p, hsa-miR-149-5p, hsa-miR-376a-2-5p, hsa-miR-31-3p, hsa-miR-331-3p, hsa-miR-100-5p, hsa-miR-877-5p, hsa-miR-92b-3p, hsa-miR-195-5p, hsa-let-7a-5p, hsa-miR-421, hsa-miR-744-5p, hsa-miR-296-5p, hsa-miR-8067, hsa-miR-760, hsa-miR-615-3p, hsa-miR-181b-5p,
hsa-miR-15b-5p, hsa-miR-877-3p, hsa-miR-1296-5p, hsa-miR-31-5p, hsa-miR-624-5p, hsa-miR-125b-5p, hsa-miR-550a-3p, hsa-miR-34a-5p, hsa-miR-218-5p, hsa-miR-16-5p, hsa-miR-574-3p, hsa-miR-296-3p, hsa-miR-200c-5p, hsa-miR-324-3p, hsa-miR-6508-5p, hsa-miR-423-3p, hsa-miR-1180-3p, hsa-miR-484, hsa-miR-96-3p, hsa-miR-505-5p, hsa-miR-651-3p, hsa-miR-652-3p, hsa-miR-92a-3p
